type 1 melanocortin receptor binding
Rattus norvegicus, Gene Ontology annotations

Binding to a type 1 melanocortin receptor.

Identifier: GO:0070996
Parent terms: is a melanocortin receptor binding
Aspect: molecular function
Evidence codes: IBA biological aspect of ancestor; IEA electronic annotation; ISO sequence orthology

Genes annotated directly (5):
- Agrp (agouti related neuropeptide): enables, IBA
- Asip (agouti signaling protein): enables, ISO
- Mrap (melanocortin 2 receptor accessory protein): enables, IBA; ISO
- Mrap2 (melanocortin 2 receptor accessory protein 2): enables, IBA; IEA; ISO
- Pomc (proopiomelanocortin): enables, ISO
